Disease: Childhood Alveolar Rhabdomyosarcoma
Species: Homo sapiens
Database: DisGeNET, all sources
UMLS: C0279613
Class: Neoplastic Process

Score 0.3 or more (1):
PAX3

Score 0.1 to 0.3 (2):
FOXO1 PAX7

Score below 0.1, mostly text-mined (56):
MYCN CCND1 FGFR1 FGFR4 MDM2 RHD KIDINS220 RASSF4 NR0B1 AKT1 ALK CD34 CDKN1C CHD4 E2F1 EGFR ERBB2 ERBB3 EWSR1 FOXF1 FOXF2 FRZB IGF1R INSM1 MET
MGMT MYF5 MYF6 MYOD1 MYOG NCAM1 PDGFRA ABCB1 PLK1 PRKCI RAC1 RB1 SMARCB1 SNAI1 TAFAZZIN TFAP2B TP53 NCOA1 SGPL1 CCNE2 OLIG2 MYCNOS NCOA2 TBC1D9 SMUG1
HEATR3 MIR200C MIR221 MIR486-1 XAGE1B XAGE1A
